activin binding
Mus musculus, Gene Ontology annotations

Binding to activin, a dimer of inhibin-beta subunits.

Identifier: GO:0048185
Parent terms: is a protein-containing complex binding
Aspect: molecular function
Evidence codes: IBA biological aspect of ancestor; IDA direct assay; IEA electronic annotation; IPI physical interaction; ISO sequence orthology

Genes annotated directly (11):
- Tgfbr1 (transforming growth factor, beta receptor I): enables, IBA
- Acvr1 (activin A receptor, type 1): enables, IPI with Acvr2a (has input Acvr2a) PMID:1646080; IPI with Inhba (has input Inhba) PMID:7577669; IEA; ISO
- Fst (follistatin): enables, IBA; IEA; ISO
- Acvr1c (activin A receptor, type IC): enables, ISO
- Tgfbr3 (transforming growth factor, beta receptor III): enables, ISO
- Acvr1b (activin A receptor, type 1B): contributes to, IEA; ISO | enables, IPI with Inhba (has input Inhba) PMID:7577669; IBA
- Tgfbr2 (transforming growth factor, beta receptor II): enables, IBA
- Acvr2a (activin receptor IIA): contributes to, IEA; ISO | enables, IPI with Acvr2a (has input Acvr2a) PMID:1646080; IBA; ISO; IEA
- Fstl3 (follistatin-like 3): enables, IDA PMID:11010968; IBA; IEA; ISO
- Acvrl1 (activin A receptor, type II-like 1): enables, IEA; ISO
- Acvr2b (activin receptor IIB): enables, IPI with UniProtKB:P08476 PMID:1310075; IPI with UniProtKB:P08476 PMID:1326537; IDA PMID:15304227; IBA; 2 more

Shown not to apply (1):
- Acvr1c : enables, ISO
